Organism: Homo sapiens
Source: Gene Ontology annotations
Aspect: biological process
Evidence codes: IDA direct assay; IEA electronic annotation

Genes annotated directly (4):
- ILF3 (interleukin enhancer binding factor 3): involved in, IDA PMID:28625552
- QKI (QKI, KH domain containing RNA binding): involved in, IDA PMID:25768908; IEA
- RBM20 (RNA binding motif protein 20): involved in, IDA PMID:27531932; IEA
- ZC3H14 (zinc finger CCCH-type containing 14): involved in, IDA PMID:39461343; IEA

GO term: spliceosome-depend formation of circular RNA
Formation of circular RNAs (circRNAs) by back-splicing circularization of pre-mRNAs in a spliceosome-dependent process.
Identifier: GO:0160091
Parent terms: is a mRNA splicing, via spliceosome
